Prostate-club Cell Of Prostate Epithelium
Homo sapiens, Enrichr library Tabula Sapiens

Set type: marker genes of a cell type
Resource: https://tabula-sapiens-portal.ds.czbiohub.org/

Genes (100):
- ADIRF (adipogenesis regulatory factor)
- AZGP1 (alpha-2-glycoprotein 1, zinc-binding)
- B2M (beta-2-microglobulin)
- CLDN4 (claudin 4)
- EEF1A1 (eukaryotic translation elongation factor 1 alpha 1)
- ELF3 (E74 like ETS transcription factor 3)
- FAU (FAU ubiquitin like and ribosomal protein S30 fusion)
- FOS (Fos proto-oncogene, AP-1 transcription factor subunit)
- FTH1 (ferritin heavy chain 1)
- FTL (ferritin light chain)
- HSP90AA1 (heat shock protein 90 alpha family class A member 1)
- ID1 (inhibitor of DNA binding 1)
- JUN (Jun proto-oncogene, AP-1 transcription factor subunit)
- KRT19 (keratin 19)
- LCN2 (lipocalin 2)
- MT-ATP6 (mitochondrially encoded ATP synthase 6)
- MT-CO1 (mitochondrially encoded cytochrome c oxidase I)
- MT-CO2 (mitochondrially encoded cytochrome c oxidase II)
- MT-CO3 (mitochondrially encoded cytochrome c oxidase III)
- MT-CYB (mitochondrially encoded cytochrome b)
- MT-ND1 (mitochondrially encoded NADH dehydrogenase 1)
- MT-ND2 (mitochondrially encoded NADH dehydrogenase 2)
- MT-ND3 (mitochondrially encoded NADH dehydrogenase 3)
- MT-ND4 (mitochondrially encoded NADH dehydrogenase 4)
- MT-ND5 (mitochondrially encoded NADH dehydrogenase 5)
- NACA (nascent polypeptide associated complex subunit alpha)
- OLFM4 (olfactomedin 4)
- PIGR (polymeric immunoglobulin receptor)
- PPDPF (pancreatic progenitor cell differentiation and proliferation factor)
- PSCA (prostate stem cell antigen)
- PTMA (prothymosin alpha)
- RARRES1 (retinoic acid receptor responder 1)
- RPL10A (ribosomal protein L10a)
- RPL11 (ribosomal protein L11)
- RPL12 (ribosomal protein L12)
- RPL13A (ribosomal protein L13a)
- RPL14 (ribosomal protein L14)
- RPL15 (ribosomal protein L15)
- RPL18 (ribosomal protein L18)
- RPL18A (ribosomal protein L18a)
- RPL19 (ribosomal protein L19)
- RPL21 (ribosomal protein L21)
- RPL23A (ribosomal protein L23a)
- RPL26 (ribosomal protein L26)
- RPL27A (ribosomal protein L27a)
- RPL28 (ribosomal protein L28)
- RPL29 (ribosomal protein L29)
- RPL3 (ribosomal protein L3)
- RPL30 (ribosomal protein L30)
- RPL32 (ribosomal protein L32)
- RPL34 (ribosomal protein L34)
- RPL35 (ribosomal protein L35)
- RPL35A (ribosomal protein L35a)
- RPL36 (ribosomal protein L36)
- RPL37 (ribosomal protein L37)
- RPL37A (ribosomal protein L37a)
- RPL39 (ribosomal protein L39)
- RPL41 (ribosomal protein L41)
- RPL5 (ribosomal protein L5)
- RPL6 (ribosomal protein L6)
- RPL7A (ribosomal protein L7a)
- RPL8 (ribosomal protein L8)
- RPL9 (ribosomal protein L9)
- RPLP1 (ribosomal protein lateral stalk subunit P1)
- RPLP2 (ribosomal protein lateral stalk subunit P2)
- RPS11 (ribosomal protein S11)
- RPS13 (ribosomal protein S13)
- RPS14 (ribosomal protein S14)
- RPS15 (ribosomal protein S15)
- RPS15A (ribosomal protein S15a)
- RPS16 (ribosomal protein S16)
- RPS18 (ribosomal protein S18)
- RPS19 (ribosomal protein S19)
- RPS2 (ribosomal protein S2)
- RPS20 (ribosomal protein S20)
- RPS21 (ribosomal protein S21)
- RPS23 (ribosomal protein S23)
- RPS24 (ribosomal protein S24)
- RPS25 (ribosomal protein S25)
- RPS27 (ribosomal protein S27)
- RPS27A (ribosomal protein S27a)
- RPS28 (ribosomal protein S28)
- RPS29 (ribosomal protein S29)
- RPS3 (ribosomal protein S3)
- RPS3A (ribosomal protein S3A)
- RPS4X (ribosomal protein S4 X-linked)
- RPS6 (ribosomal protein S6)
- RPS7 (ribosomal protein S7)
- RPS8 (ribosomal protein S8)
- RPS9 (ribosomal protein S9)
- S100A11 (S100 calcium binding protein A11)
- S100A6 (S100 calcium binding protein A6)
- S100P (S100 calcium binding protein P)
- SCGB3A1 (secretoglobin family 3A member 1)
- SERF2 (small EDRK-rich factor 2)
- TGM4 (transglutaminase 4)
- TMSB4X (thymosin beta 4 X-linked)
- TPT1 (tumor protein, translationally-controlled 1)
- WFDC2 (WAP four-disulfide core domain 2)
- ZFP36L1 (ZFP36 like 1 zinc finger CCCH-type)
